Compensated Hypothyroidism
Homo sapiens, Harmonizome dataset DisGeNET Gene-Disease Associations

Link: https://www.disgenet.org/browser/0/1/0/C0342162
Set type: disease
Association: gene-disease associations curated from genetic association studies
Measurement: genetic association by data aggregation from genome-wide association and other genetic association studies

Genes (7):
- FOXI1 (forkhead box I1)
- GH1 (growth hormone 1)
- KCNJ10 (potassium inwardly rectifying channel subfamily J member 10)
- NKX2-1 (NK2 homeobox 1)
- SLC26A4 (solute carrier family 26 member 4)
- TG (thyroglobulin)
- TSHR (thyroid stimulating hormone receptor)
